Monocyte, Undefined
Homo sapiens, CellMarker 2.0

Cell Ontology: CL:0000576
Papers: Biological process activity transformation of single cell gene expression for cross-species alignment. Nature communications 2019 (PMID 31653878) | Cross-Species Single-Cell Analysis Reveals Divergence of the Primate Microglia Program. Cell 2019 (PMID 31835035) | Single-cell analysis of COVID-19, sepsis, and HIV infection reveals hyperinflammatory and immunosuppressive signatures in monocytes. Cell reports 2021 (PMID 34587478) | Intermediate monocytes induced by IFN-γ inhibit cancer metastasis by promoting NK cell activation through FOXO1 and interleukin-27. Journal for immunotherapy of cancer 2022 (PMID 35091454)
Tissue: Undefined
Condition: normal

Marker genes (12):
- AIF1 (allograft inflammatory factor 1): review (PMID 31835035)
- CCL3 (C-C motif chemokine ligand 3): experiment (PMID 34587478)
- CD14 (CD14 molecule): company (PMID ); experiment (PMID 31653878, 34587478, 35091454)
- CD33 (CD33 molecule): company (PMID )
- CMo: experiment (PMID 35091454)
- CST3 (cystatin C): experiment (PMID 34587478)
- FCGR3A (Fc gamma receptor IIIa): reported as CD16; experiment (PMID 35091454)
- IMo: experiment (PMID 35091454)
- LYZ (lysozyme): experiment (PMID 34587478)
- PMo: experiment (PMID 35091454)
- SIRPA (signal regulatory protein alpha): company (PMID )
- TYROBP (transmembrane immune signaling adaptor TYROBP): experiment (PMID 34587478)
